MAF1 (Homo sapiens): relations recorded in MSigDB transcription factor motif sets

MAF1 has its expression controlled by BPTF; SP1; TCF3.